sterol homeostasis (GO:0055092)
Mus musculus, miEAA, GO Annotations indirect mature

microRNAs (21):
mmu-let-7e-5p, mmu-miR-124-3p, mmu-miR-1298-5p, mmu-miR-135a-5p, mmu-miR-135b-5p, mmu-miR-155-5p, mmu-miR-15a-5p, mmu-miR-181a-5p, mmu-miR-1927, mmu-miR-223-3p, mmu-miR-24-3p, mmu-miR-26a-5p, mmu-miR-26b-5p, mmu-miR-297a-5p, mmu-miR-3104-3p, mmu-miR-34b-5p, mmu-miR-541-5p, mmu-miR-592-5p, mmu-miR-669n, mmu-miR-7b-5p, mmu-miR-9-5p
